GO term: ubiquitin conjugating enzyme activity
Species: Sus scrofa
Database: Gene Ontology annotations
Description: Isoenergetic transfer of ubiquitin from one protein to another via the reaction X-ubiquitin + Y = Y-ubiquitin + X, where both the X-ubiquitin and Y-ubiquitin linkages are thioester bonds between the C-terminal glycine of ubiquitin and a sulfhydryl side group of a cysteine residue.
Identifier: GO:0061631
Parent terms: is a ubiquitin-protein transferase activity; is a ubiquitin-like protein conjugating enzyme activity
Aspect: molecular function
Evidence codes: IBA biological aspect of ancestor; IEA electronic annotation; ISS sequence or structural similarity

Genes annotated directly (2):
- UBE2D3 (ubiquitin conjugating enzyme E2 D3): enables, IEA; IBA; ISS
- UBE2J1 (ubiquitin conjugating enzyme E2 J1): enables, IBA; IEA

Genes annotated directly: enables, IBA (6):
- A0A286ZPA7
- A0A287ARH9
- A0A8D1I9E9
- AKTIP (AKT interacting protein)
- UBE2K (ubiquitin conjugating enzyme E2 K)
- UBE2N (ubiquitin conjugating enzyme E2 N)

Genes annotated directly: enables, IEA; IBA (18):
UBE2E2, A0A4X1W2Y5, UBE2E3, UBE2E1, UBE2T, UBE2O, UBE2R2, A0A8W4FRB3, UBE2Z, CDC34, UBE2S, UBE2C, UBE2L6, UBE2QL1, UBE2G2, UBE2A, UBE2W, UBE2H

Genes annotated directly: enables, IEA (10):
ANKFY1, BIRC6, UBE2B, UBE2D1, UBE2D2, UBE2D4, UBE2J2, UBE2L3, UBE2Q1, UBE2Q2
